Organism: Homo sapiens
Source: Human Phenotype Ontology gene annotations

Genes with this phenotype in their diseases (8):
- PROP1 (PROP paired-like homeobox 1): Hypothyroidism due to deficient transcription factors involved in pituitary development or function (ORPHA:226307, occasional)
- PPOX (protoporphyrinogen oxidase): Variegate porphyria (ORPHA:79473, occasional)
- POU1F1 (POU class 1 homeobox 1): Hypothyroidism due to deficient transcription factors involved in pituitary development or function (ORPHA:226307, occasional)
- SP110 (SP110 nuclear body protein): Hepatic veno-occlusive disease-immunodeficiency syndrome (ORPHA:79124, occasional)
- HESX1 (HESX homeobox 1): Hypothyroidism due to deficient transcription factors involved in pituitary development or function (ORPHA:226307, occasional)
- MOGS (mannosyl-oligosaccharide glucosidase): MOGS-CDG (ORPHA:79330, occasional)
- LHX4 (LIM homeobox 4): Hypothyroidism due to deficient transcription factors involved in pituitary development or function (ORPHA:226307, occasional)
- LHX3 (LIM homeobox 3): Hypothyroidism due to deficient transcription factors involved in pituitary development or function (ORPHA:226307, occasional)

Phenotype: Inappropriate antidiuretic hormone secretion
A state of increased circulating antidiuretic hormone despite hyponatremia and hypo-osmolality with normal or increased plasma volume.
Identifier: HP:0031218
Synonyms: Inappropriate ADH secretion
Parent terms: is a Abnormal endocrine physiology
